Organism: Homo sapiens
Source: miEAA, miRPathDB GO Biological process mature

microRNAs (1):
hsa-miR-3664-5p

microRNA set: telomeric loop disassembly
